TFCP2L1 (transcription factor CP2 like 1)
Homo sapiens, ChEA3 tissue library, urinary

Content: genes co-expressed with the factor in samples of this tissue

Co-expressed genes (300):
PTGER3, COL4A3, ATP1B1, ESRRG, ARHGAP24, ENAM, ATP6V1A, MOB1B, ATP1A1, TMEM213, SULT1C2, CA12, CGNL1, KCNJ10, GRAMD1C, NR3C2, VAV3, SCIN, KCNJ16, EFHD1, BSND, PFKFB2, PCYOX1, NPNT, EMX1,
DDAH1, RBM47, ATP6V0A4, TBC1D1, ANK2, NUDT16, COBLL1, ATP6V1B1, MTARC2, HSD11B2, RNF152, HOXD8, TMEM150C, KNG1, ATP6V1C2, COL4A4, CTDSPL, CLCNKB, CDH16, ST6GAL1, GIPC2, SUCNR1, HADHB, PPARGC1A, ACSS1,
SYPL2, HYAL1, TMEM72, CLCN5, SCP2, ACP3, GRB14, C1orf210, KCNJ1, AHCYL1, AIF1L, EPCAM, ILDR1, TMEM207, MME, SERPINA5, STAP1, TRIM2, WDR72, CPT1A, ACADM, TMEM52B, CLMN, WDSUB1, SLC26A7,
CLDN10, UGT8, MTMR10, ITM2B, ACSS3, LRRC19, NFASC, UPP2, SLC16A4, CFI, SCNN1G, PLCL1, SLC30A9, PREPL, PPP1R21, CYS1, CASR, ZMYND12, LRP2, ENPEP, SLC16A12, MTFR1L, SCN2A, NPM1P25, PDE1A,
PTH2R, NDNF, RETREG1, SEPSECS, AK4, CLDN16, CISH, PLEKHB2, CTSO, AMIGO1, MAL, GBA3, EMCN, SLC12A3, OGDHL, SGK2, C1orf115, MGAT4A, CHDH, SCTR, CAT, EGF, EHHADH, NMNAT3, RAB17,
CWH43, ALDH9A1, FGF9, HGD, PECR, ZNF385B, LMBRD1, BDH2, FABP3, CYP4V2, CRY2, BKGD, FGF1, SLC43A2, TMEM37, RHBG, MTURN, DAB2, PEBP1, LAPTM4A, DEPTOR, SLC3A1, SCNN1A, SH3YL1, ARHGEF3,
FMO4, CHL1, PHYHIPL, GPRC5B, SUCLG2, PRKAA2, SNHG28, SEMA3G, NPY1R, KL, RCAN2, MPC1, AFM, SLC5A9, RAPGEF3, NNT, CYFIP2, TMT1A, AMY2B, HIBCH, IRX2, TCTA, THNSL2, CYSTM1, RORC,
FAM107A, RNF180, AQP1, SELENOP, PPP2R3A, SEMA6D, AQP7, AFTPH, RASD1, IVNS1ABP, ACSL1, ALDH6A1, TRPM3, GPAT3, SLCO4C1, SACM1L, EPHX2, SMIM5, DUSP15, TGOLN2, NOSTRIN, VEPH1, LRRN2, MINDY1, AUH,
SNX29, PLPP3, USP2, CRYL1, CRHBP, CMTM4, RP11-459D22.1, RTN4, SLC4A9, PLA2G4F, CADPS2, PKP4, NPR3, SMTNL2, GMNC, DNASE1L3, LEPROT, AFF1, ACAT1, CAMK2N1, ACVR1B, LGR4, RRAGD, LNX1, IMPA2,
HIBADH, SLC38A11, CYP4A11, HSPB7, HPN, PAQR5, SDHD, CTBS, SLC4A1, UGT3A1, GCGR, PLA2R1, PBLD, SLC5A12, TNS1, SLC2A11, SEC62, PARM1, MST1L, ACACB, TXNIP, CCDC198, ACSM2B, BCAM, PEX11B,
ELOCP21, ADH6, FAM107B, SLC22A2, KLHL3, UMOD, FNIP2, ACSM2A, MTATP6P1, IL17RB, RPS24P17, TAPT1, PLPPR1, KIF12, F11, GBA2, KIF13B, RP4-798A17.5, MPC2, NAPEPLD, BICDL1, SLC22A13, BHMT2, ARSD, FXYD2,
ECRG4, NELL1, MOCS2, PRLR, RNPC3, AK3, ACADSB, MITF, RP11-690G19.4, SORT1, ACOX2, CLYBL, TRPV4, DAZAP2, ISCU, PHYH, CLDN19, CREBL2, ABHD14B, DIRAS3, PTH1R, AGTR1, NHLRC4, TRAK2, CALB1
